Organism: Macaca mulatta
Source: Gene Ontology annotations
Aspect: biological process
Evidence codes: IEA electronic annotation

Genes annotated directly (1):
- DYRK3 (dual specificity tyrosine phosphorylation regulated kinase 3): involved in, IEA

GO term: nuclear speck organization
A process that is carried out at the cellular level which results in the assembly, arrangement of constituent parts, or disassembly of nuclear specks, a class of nuclear body in which splicing factors are localized.
Identifier: GO:0035063
Synonyms: nuclear speck organisation; nuclear speckle organization
Parent terms: is a nuclear body organization
